ATP1B3
Homo sapiens, miEAA, miRTarBase mature

microRNAs (87):
hsa-miR-100-5p, hsa-miR-106a-5p, hsa-miR-106b-5p, hsa-miR-1197, hsa-miR-1228-3p, hsa-miR-1234-3p, hsa-miR-1272, hsa-miR-1299, hsa-miR-1322, hsa-miR-150-5p, hsa-miR-17-5p, hsa-miR-186-3p, hsa-miR-186-5p, hsa-miR-196a-3p, hsa-miR-20a-5p, hsa-miR-20b-5p, hsa-miR-2467-3p, hsa-miR-302a-3p, hsa-miR-302b-3p, hsa-miR-302c-3p, hsa-miR-302d-3p, hsa-miR-302e, hsa-miR-3171, hsa-miR-3199, hsa-miR-323a-5p,
hsa-miR-329-3p, hsa-miR-362-3p, hsa-miR-365a-5p, hsa-miR-365b-5p, hsa-miR-3682-5p, hsa-miR-372-3p, hsa-miR-373-3p, hsa-miR-379-3p, hsa-miR-411-3p, hsa-miR-4257, hsa-miR-4436b-3p, hsa-miR-4438, hsa-miR-4514, hsa-miR-4632-5p, hsa-miR-4688, hsa-miR-4692, hsa-miR-4707-3p, hsa-miR-4724-5p, hsa-miR-4731-5p, hsa-miR-4761-5p, hsa-miR-512-3p, hsa-miR-513b-3p, hsa-miR-515-5p, hsa-miR-519d-3p, hsa-miR-519d-5p,
hsa-miR-519e-5p, hsa-miR-520a-3p, hsa-miR-520b-3p, hsa-miR-520c-3p, hsa-miR-520d-3p, hsa-miR-520e-3p, hsa-miR-520g-3p, hsa-miR-520h, hsa-miR-526b-3p, hsa-miR-548au-3p, hsa-miR-5571-5p, hsa-miR-5589-5p, hsa-miR-5695, hsa-miR-6079, hsa-miR-6128, hsa-miR-629-3p, hsa-miR-6516-3p, hsa-miR-671-5p, hsa-miR-6735-5p, hsa-miR-6757-3p, hsa-miR-6778-3p, hsa-miR-6807-5p, hsa-miR-6828-5p, hsa-miR-6843-3p, hsa-miR-6847-5p,
hsa-miR-6848-3p, hsa-miR-6879-5p, hsa-miR-7-5p, hsa-miR-7107-5p, hsa-miR-7151-3p, hsa-miR-760, hsa-miR-7843-5p, hsa-miR-8052, hsa-miR-875-3p, hsa-miR-922, hsa-miR-93-5p, hsa-miR-935
